Organism: Homo sapiens
Source: miEAA, miRBase Seed family mature

microRNAs (2):
hsa-miR-6887-5p, hsa-miR-6795-5p

microRNA set: GGGGGGA
